Disease: sensory ataxic neuropathy, dysarthria, and ophthalmoparesis
Species: Homo sapiens
Database: Alliance of Genome Resources disease annotations
Description: A mitochondrial metabolism disease characterized by mitochondrial dysfunction resulting in adult onset of sensory ataxic neuropathy, dysarthria, and progressive external ophthalmoparesis that has material basis in homozygous or compound heterozygous mutation in POLG on 15q26.1.
Identifier: DOID:0111276
Synonyms: ataxia neuropathy spectrum; ATAXIA NEUROPATHY SPECTRUM DISORDERS; autosomal recessive sensory ataxic neuropathy with mitochondrial DNA deletions; EPM5; MIRAS; mitochondrial recessive ataxia syndrome
Parent terms: is a autosomal recessive disease; is a motor peripheral neuropathy; is a ophthalmoplegia; is a mitochondrial metabolism disease; is a progressive myoclonus epilepsy; is a Dysarthria
Evidence codes: IAGP association of genotype and phenotype

Associated genes (1):
- POLG (DNA polymerase gamma, catalytic subunit): implicated, IAGP PMID:22616202; IAGP PMID:18585914; IAGP
